Organism: Escherichia coli K-12
Source: Gene Ontology annotations
Aspect: biological process
Evidence codes: IDA direct assay

Genes annotated directly (1):
- tdcD (propionate kinase): acts upstream of or within, IDA PMID:9484901

GO term: amino acid fermentation
The anaerobic chemical reactions and pathways resulting in the breakdown of amino acids to ammonia, CO2, H2, acetate and short chain fatty acids, under anoxic conditions.
Identifier: GO:0019665
Synonyms: anaerobic amino acid catabolic process
Parent terms: is a fermentation; is a amino acid catabolic process
